ZNF219 (zinc finger protein 219)
Homo sapiens, ChEA3 tissue library, colon

Content: genes co-expressed with the factor in samples of this tissue

Co-expressed genes (300):
ESRRA THRA DAB2IP NR2F6 ACADS HACL2 FBXW5 MGAT4B ARHGEF16 VPS51 AMN ARHGEF10L MMP15 CACFD1 IHH ALKBH7 PFKL TMEM129 CDX1 ZNF768 ANKRD9 LLGL2 CAMSAP3 TRPM4 GRAMD4
ZNF358 CRAT GNA11 CLDN3 MAST2 RAB40C FBXW4 TEF PLXNB1 TPRN ITPKA RAPGEFL1 LDHD MPND NHSL3 TST CC2D1A HSD11B2 EPHA10 ADCY6 RFLNA DGKQ ERBB2 CAPN5 NBL1
GPT SACK1E TLE2 ST14 PXMP2 GAK IL17RC CDC42EP4 SNX33 PGAP3 MINK1 GBA2 BICDL2 REPIN1 SLC39A5 PLEKHA6 SLC25A23 SHROOM1 INF2 PLCD1 SEPHS2 RABL6 VIPR1 NEURL1B STARD10
TEAD3 TJP3 WNK2 SRC KIAA2013 DGAT1 PLEKHG6 CAPN15 SLC66A2 GAS6 PLCD3 MIGA2 SEMA4G PGAP6 BDH1 AKAP1 ZNF703 CDC42EP5 EXOC3L4 MPST HDHD3 NOXA1 ABR PHETA1 URAD
TMEM54 GIPC1 ABL1 KLC4 CDC42BPG OPLAH PSKH1 DTX4 EPN1 CEP170B NUMA1 ZBED1 STAP2 IGSF9 MAP2K2 ITPK1 TSPAN15 D2HGDH SDF4 TPRG1L SCAP RASSF7 MISP PIGZ SCMH1
GSN PACS2 CORO1B SLC6A7 SPINT1 ZFYVE28 PLEKHJ1 STK11 DGCR2 PPP1R12C DAGLA TMEM250 ZDHHC7 SPACA4 B4GALNT3 SMPD3 ULK3 BAIAP2L2 ZNF513 CHMP4B EPHX2 SNX21 ARHGEF37 ASAP3 GALNT12
FAM219B FCSK ARHGAP44 ENGASE SLC33A2 HMCN2 TMEM8B NRARP SSBP3 TLE5 HOOK2 ACADVL GTPBP6 CPNE2 MYO7B SLC22A23 CAMK2G CARD10 TCEA3 AKR7A3 PPP1R1B MAPK13 HIGD2A AOC1 PRR15
USH1C DDR1 TSC2 LRIG1 IMPA2 ADCY5 ANXA11 KIF1C BCL2L2 CKB PITPNM3 RETREG2 MAZ MOB2 NAPRT ECI1 TMEM94 CKMT1A PWWP2B TMEM37 WSCD1 TNK1 TP53I3 MLXIP CISD3
FASTK PTK6 PACSIN2 ADAP1 TPCN1 ATP2C2 ZBTB7B MYO1C NAXD EDF1 PPP1R37 PLA2G4F NCK2 SLC25A1 INPP5J OSBPL7 SLC67A1 DNM2 DDAH2 TOM1L2 KCNK5 VPS28 LGALS3BP SLC9A1 PINK1
CAMK2N1 NDUFB7 PTPN21 FAM234A RUSF1 LGALS4 RETSAT TMEM184A FBXL15 AP2A2 CES3 BEST4 VTI1B BTBD2 LTBP4 CGN GGT7 ATG4D PKDCC TLE1 LRP5 HADH GSTK1 ECH1 RHOT2
GRTP1 C1orf21 CEBPA PIGQ GPRIN2 PLXNB2 ACVR1B PADI2 SLC38A10 GDE1 TMEM82 CIRBP FGFR3 ECHDC2 ZER1 MAPK3 SLC35D2 MYH14 MT-CO3 SOWAHA WNK4 PPP6R2 CNNM4 HPS1 TPSG1
PMM1 MVP NECAB3 CLSTN1 NUDT16 MTMR11 KCNQ1 VSIG2 TAX1BP3 ECHS1 ABHD12 LARGE1 URGCP CHP2 DCTN2 C1orf159 SULT1A1 ACAA1 PRADC1 DMPK TNRC18 IL17RE USP19 DUSP8 METTL25B
